Set: muscle cell attachment variant WBPhenotype:0000716
Species: Caenorhabditis elegans
Database: WormEnrichr library Phenotypes WormBase 2018
Set type: genes associated with a phenotype

Genes (24):
- tln-1 (FERM domain-containing protein;I/LWEQ domain-containing protein;Talin central domain-containing protein)
- mom-4 (Mitogen-activated protein kinase kinase kinase mom-4)
- daf-18 (Phosphatidylinositol 3,4,5-trisphosphate 3-phosphatase and dual-specificity protein phosphatase daf-18)
- eva-1 (Protein eva-1;SUEL-type lectin domain-containing protein)
- ppk-1 (PIPK domain-containing protein)
- mpk-1 (Mitogen-activated protein kinase mpk-1)
- unc-112 (Protein unc-112)
- F25H2.12 (Methyltransferase domain-containing protein)
- pat-3 (Integrin beta pat-3)
- gldi-9 (Actin interacting protein 3-like C-terminal domain-containing protein)
- erm-1 (Moesin/ezrin/radixin homolog 1)
- tns-1 (Tensin homolog)
- pat-4 (Integrin-linked protein kinase homolog pat-4)
- pck-1 (Phosphoenolpyruvate carboxykinase)
- C04G6.4 (Protein TIC)
- pat-2 (Integrin alpha pat-2)
- fem-2 (Protein phosphatase fem-2)
- atn-1 (Alpha-actinin, sarcomeric)
- unc-97 (LIM domain-containing protein unc-97)
- pkn-1 (protein kinase C)
- pat-6 (Paralyzed arrest at two-fold protein 6)
- vab-10 (Calponin-homology (CH) domain-containing protein;GAR domain-containing protein;Microtubule-actin cross-linking factor 1;Nesprin-1;Spectrin beta chain)
- arx-4 (putative actin-related protein 2/3 complex subunit 2)
- zyx-1 (Zyxin)
